# abnormal circulating triiodothyronine level

Organism: Mus musculus
Source: Mouse Genome Informatics, Mammalian Phenotype annotations of single-gene genotypes

anomaly in the amount of a thyroid hormone present in the blood that regulates growth and development, controls some metabolic processes and body temperature, and negatively regulates secretion of thyrotropin by the pituitary gland

Genes whose perturbation gives this phenotype (1):
- Slc16a2 (solute carrier family 16 (monocarboxylic acid transporters), member 2): Slc16a2<tm1.1Sref>/Y PMID:16709608

Further genes annotated to more specific terms (28):
Frk, Ncoa1, Arrdc3, Thrb, Slc5a5, Cpe, Itprid2, Tg, Trhr, Ttr, Dio3, Edn2, Ucp1, Thra, Med1, Agrp, Slc26a7, Crym, Tshr, Dio1, Gt(ROSA)26Sor, Ghr, Gpd2, htd, Pax8,
Ncor1, Vipr2, Igsf1

Identifier: MP:0005476
Synonyms: abnormal circulating level of T3; abnormal circulating level of triiodothyronine
Parent terms: is a abnormal circulating hormone level; is a abnormal triiodothyronine level
Child terms with annotated genes: decreased circulating triiodothyronine level (19); increased circulating triiodothyronine level (11)
